SLC30A1 (Homo sapiens): relations recorded in curated interaction databases

SLC30A1 interacts with ADGRG5 (IntAct/BioGRID) [PMID 28514442, 33961781]; ARF6 (BioGRID) [PMID 34079125]; ARL1 (BioGRID) [PMID 35844135]; ARL10 (BioGRID) [PMID 35844135]; ARL14 (BioGRID) [PMID 35844135]; ARL15 (BioGRID) [PMID 35844135]; ARL4C (BioGRID) [PMID 35844135]; ARL4D (BioGRID) [PMID 35844135]; ARL5A (BioGRID) [PMID 35844135]; ARL8B (BioGRID) [PMID 35844135]; ATP6V1B1 (BioGRID) [PMID 22939629]; B3GALT5 (BioGRID) [PMID 33961781]; BCAR1 (BioGRID) [PMID 33001583]; C11orf52 (BioGRID) [PMID 34079125]; CANX (BioGRID) [PMID 35271311]; CAV1 (BioGRID) [PMID 34079125]; CD81 (IntAct) [PMID 32900848]; CD83 (IntAct/BioGRID) [PMID 28514442, 33961781]; CDC42 (BioGRID) [PMID 31871319]; CDH1 (BioGRID) [PMID 25468996]; CDH16 (BioGRID) [PMID 33961781]; CFTR (IntAct) [PMID 36012204]; CHRNA9 (IntAct/BioGRID) [PMID 26186194, 28514442, 33961781]; CLGN (BioGRID) [PMID 33961781]; CLRN2 (BioGRID) [PMID 33961781].
SLC30A1 interacts with CSGALNACT1 (IntAct/BioGRID) [PMID 26186194, 28514442, 33961781]; CSGALNACT2 (IntAct/BioGRID) [PMID 28514442, 33961781]; CTDSPL (IntAct/BioGRID) [PMID 27880917]; CUL3 (BioGRID) [PMID 35563538]; CXADR (BioGRID) [PMID 34079125]; CYBB (BioGRID) [PMID 33961781]; DIRAS3 (IntAct/BioGRID) [PMID 26186194, 28514442, 33961781]; DNAJC5 (BioGRID) [PMID 33957083, 33961781]; DNAJC5B (BioGRID) [PMID 33957083]; EBAG9 (BioGRID) [PMID 34079125]; EFTUD2 (BioGRID) [PMID 28515276]; ENTREP3 (IntAct/BioGRID) [PMID 28514442]; EPHA4 (IntAct/BioGRID) [PMID 35384245]; ERGIC1 (BioGRID) [PMID 34079125]; FLOT1 (BioGRID) [PMID 34079125]; GALNT10 (BioGRID) [PMID 33961781]; GALNT6 (IntAct/BioGRID) [PMID 28514442, 33961781]; GJA1 (BioGRID) [PMID 34079125]; GJD3 (BioGRID) [PMID 34079125]; HRAS (IntAct/BioGRID) [PMID 30194290, 30442766, 30639242]; IL17RB (IntAct/BioGRID) [PMID 28514442]; IL20RA (IntAct/BioGRID) [PMID 28514442, 33961781]; KCNJ2 (IntAct) [PMID 32541000]; KCNK3 (IntAct) [PMID 36012204]; KRAS (IntAct/BioGRID) [PMID 30194290, 30442766, 30639242, 34079125].
SLC30A1 interacts with LAMP1 (IntAct/BioGRID) [PMID 29568061, 34079125]; LAMP2 (BioGRID) [PMID 34079125]; LAMP3 (BioGRID) [PMID 34079125]; LAMTOR1 (BioGRID) [PMID 34079125]; LGALS3 (IntAct/BioGRID) [PMID 26186194, 28514442, 33961781]; LGALS8 (IntAct/BioGRID) [PMID 26186194, 28514442, 33961781]; LGALS9 (BioGRID) [PMID 31995728, 33961781]; LGALS9B (BioGRID) [PMID 33961781]; LMAN1 (BioGRID) [PMID 34079125]; LMNA (BioGRID) [PMID 32344865]; LYN (BioGRID) [PMID 34079125]; MARCHF4 (BioGRID) [PMID 33961781]; MARCKS (BioGRID) [PMID 34079125]; METTL9 (BioGRID) [PMID 33961781]; MTNR1A (IntAct/BioGRID) [PMID 26514267]; MTNR1B (IntAct/BioGRID) [PMID 26514267]; NRAS (IntAct/BioGRID) [PMID 30194290, 30442766, 30639242]; OCLN (BioGRID) [PMID 34079125]; PHLPP1 (BioGRID) [PMID 33397691]; PRPH2 (BioGRID) [PMID 33961781]; PTGIR (IntAct/BioGRID) [PMID 28514442, 33961781]; PTH1R (IntAct/BioGRID) [PMID 26186194, 28514442]; RAB2A (BioGRID) [PMID 34079125]; RAB35 (BioGRID) [PMID 34079125]; RAB3B (BioGRID) [PMID 34079125].
SLC30A1 interacts with RAB5A (BioGRID) [PMID 34079125]; RAB5C (BioGRID) [PMID 34079125]; RAB9A (BioGRID) [PMID 34079125]; RAC1 (BioGRID) [PMID 31871319]; RAC2 (BioGRID) [PMID 31871319]; RAC3 (BioGRID) [PMID 31871319]; RHOA (BioGRID) [PMID 31871319]; RHOB (BioGRID) [PMID 31871319, 34079125]; RHOC (BioGRID) [PMID 31871319]; RHOD (BioGRID) [PMID 31871319]; RHOF (BioGRID) [PMID 31871319]; RHOG (BioGRID) [PMID 31871319]; RHOH (BioGRID) [PMID 31871319]; RHOJ (BioGRID) [PMID 31871319]; RHOQ (BioGRID) [PMID 31871319]; RHOU (BioGRID) [PMID 31871319]; RHOV (BioGRID) [PMID 31871319]; RND1 (BioGRID) [PMID 31871319]; RND2 (BioGRID) [PMID 31871319]; RNF4 (BioGRID) [PMID 29180619]; SLC30A2 (IntAct) [PMID 25657003]; SLC30A3 (IntAct) [PMID 25657003]; SLC30A4 (IntAct) [PMID 25657003]; SLC31A1 (BioGRID) [PMID 33961781]; SRSF1 (BioGRID) [PMID 22939629].
SLC30A1 interacts with STS (IntAct/BioGRID) [PMID 28514442, 33961781]; STX6 (BioGRID) [PMID 34079125]; STX7 (BioGRID) [PMID 34079125]; TGFA (BioGRID) [PMID 33961781]; TGOLN2 (IntAct/BioGRID) [PMID 29568061, 35696571]; TMEM169 (BioGRID) [PMID 33961781]; TMEM17 (IntAct/BioGRID) [PMID 26638075]; TNFSF12 (BioGRID) [PMID 33961781]; TPST2 (BioGRID) [PMID 33961781]; TRIM67 (BioGRID) [PMID 36215168]; TTYH1 (BioGRID) [PMID 33961781]; WDR5 (BioGRID) [PMID 33022573]; XPO1 (BioGRID) [PMID 22939629]; XXYLT1 (BioGRID) [PMID 33961781]; ZFPL1 (BioGRID) [PMID 34079125]; ZRANB1 (BioGRID) [PMID 35944360].